Organism: Xenopus tropicalis
Source: Alliance of Genome Resources disease annotations
Evidence codes: IEA electronic annotation

Associated genes (12):
- rragc (Ras related GTP binding C): implicated via orthology, IEA based on GTR2 (Sce)
- cd40 (CD40 molecule, TNF receptor superfamily member 5): implicated via orthology, IEA based on CD40 (Hsa)
- atp6v1b2 (ATPase, H+ transporting, lysosomal 56/58kDa, V1 subunit B2): implicated via orthology, IEA based on VMA2 (Sce)
- cd79b (CD79b molecule): implicated via orthology, IEA based on CD79B (Hsa)
- vma21 (VMA21, vacuolar ATPase assembly factor): implicated via orthology, IEA based on VMA21 (Sce)
- irf4 (interferon regulatory factor 4): marker via orthology, IEA based on IRF4 (Hsa)
- bcl2: implicated via orthology, IEA based on BCL2 (Hsa)
- rragd (Ras related GTP binding D): implicated via orthology, IEA based on GTR2 (Sce)
- rarres1 (retinoic acid receptor responder (tazarotene induced) 1): implicated via orthology, IEA based on Rarres1 (Mmu)
- atp6v1b1 (ATPase H+ transporting V1 subunit B1): implicated via orthology, IEA based on VMA2 (Sce)
- kdsr (3-ketodihydrosphingosine reductase): implicated via orthology, IEA based on KDSR (Hsa)
- cd40lg (CD40 ligand (TNF superfamily, member 5, hyper-IgM syndrome)): implicated via orthology, IEA based on CD40LG (Hsa)

Disease: follicular lymphoma
A B-cell lymphoma that is characterized as an indolent non-Hodgkin's lymphoma and has material basis in follicle center B-cells (centrocytes and centroblasts).
Identifier: DOID:0050873
Synonyms: BCL2 apoptosis regulator; Brill Symmers disease; Follicular Large Cell Lymphoma; follicular large-cell lymphomas; Follicular Lymphomas; Follicular Mixed Cell Lymphoma
Parent terms: is a B-cell lymphoma
